Organism: Mus musculus
Source: miEAA, miRWalk GO mature

microRNAs (24):
- mmu-miR-17-5p
- mmu-miR-223-3p
- mmu-miR-15a-5p
- mmu-miR-297a-5p
- mmu-miR-149-5p
- mmu-miR-190a-5p
- mmu-miR-34b-5p
- mmu-miR-19b-3p
- mmu-miR-340-5p
- mmu-miR-26a-5p
- mmu-miR-9-5p
- mmu-miR-758-3p
- mmu-miR-7b-5p
- mmu-miR-24-3p
- mmu-miR-362-5p
- mmu-miR-136-5p
- mmu-miR-425-5p
- mmu-miR-324-3p
- mmu-miR-30e-5p
- mmu-miR-124-3p
- mmu-miR-301b-3p
- mmu-miR-541-5p
- mmu-let-7b-5p
- mmu-miR-181a-5p

microRNA set: GO0006887 exocytosis
